# positive regulation of response to oxidative stress

Organism: Mus musculus
Source: Gene Ontology annotations
Aspect: biological process
Evidence codes: IEA electronic annotation; IMP mutant phenotype; ISO sequence orthology; ISS sequence or structural similarity

Any process that activates or increases the frequency, rate or extent of response to oxidative stress.

Genes annotated directly (2):
- Macroh2a1 (macroH2A.1 histone): involved in, IMP PMID:23022728; ISO
- Selenon (selenoprotein N): involved in, ISS; IEA; ISO

Further genes annotated to more specific terms (4):
Epor Fads2 Hdac6 Trpm2

Identifier: GO:1902884
Synonyms: up regulation of response to oxidative stress; up-regulation of response to oxidative stress; upregulation of response to oxidative stress
Parent terms: is a positive regulation of response to stimulus; is a regulation of response to oxidative stress
Regulates: positively regulates response to oxidative stress
Child terms with annotated genes: positive regulation of cellular response to oxidative stress (3); positive regulation of response to reactive oxygen species (1)
